Organism: Homo sapiens
Source: CellMarker 2.0
Tissue: Undefined
Condition: Melanoma

Marker genes (1):
- MKI67 (marker of proliferation Ki-67): experiment (PMID 33033253)

Cell type: Lymphocyte, Undefined, Melanoma
Cell Ontology: CL:0000542
Papers: A gene expression signature of TREM2 hi macrophages and γδ T cells predicts immunotherapy response. Nature communications 2020 (PMID 33033253)
